Organism: Homo sapiens
Source: miEAA, miRTarBase mature

microRNAs (42):
hsa-miR-1233-5p hsa-miR-124-3p hsa-miR-1252-5p hsa-miR-1273h-5p hsa-miR-149-3p hsa-miR-155-5p hsa-miR-1911-3p hsa-miR-192-5p hsa-miR-205-5p hsa-miR-218-5p hsa-miR-27a-3p hsa-miR-27b-3p hsa-miR-30b-3p hsa-miR-3116 hsa-miR-3689a-3p hsa-miR-3689b-3p hsa-miR-3689c hsa-miR-373-3p hsa-miR-4254 hsa-miR-4434 hsa-miR-4476 hsa-miR-4516 hsa-miR-4531 hsa-miR-4533 hsa-miR-4650-5p
hsa-miR-4728-5p hsa-miR-4795-5p hsa-miR-5703 hsa-miR-605-3p hsa-miR-6778-5p hsa-miR-6779-5p hsa-miR-6780a-5p hsa-miR-6785-5p hsa-miR-6799-5p hsa-miR-6809-5p hsa-miR-6876-5p hsa-miR-6883-5p hsa-miR-7-5p hsa-miR-7106-5p hsa-miR-7111-5p hsa-miR-744-5p hsa-miR-766-5p

microRNA set: PHC2
